Organism: Rattus norvegicus
Source: Gene Ontology annotations
Aspect: molecular function
Evidence codes: IBA biological aspect of ancestor; IEA electronic annotation; ISO sequence orthology; ISS sequence or structural similarity

Genes annotated directly (8):
- Slx1b: enables, IEA; IBA; ISO
- Slc25a16 (solute carrier family 25 member 16): enables, ISS; IBA; IEA
- Dna2 (DNA replication helicase/nuclease 2): enables, ISS; IBA; IEA
- Mgme1 (mitochondrial genome maintenance exonuclease 1): enables, ISO
- Exo1 (exonuclease 1): enables, IBA
- Gen1: enables, IEA; ISO
- Fan1 (FANCD2 and FANCI associated nuclease 1): enables, IBA; ISO
- Fen1: enables, IBA; IEA; ISO

GO term: 5'-flap endonuclease activity
Catalysis of the cleavage of a 5' flap structure in DNA, but not other DNA structures; processes the 5' ends of Okazaki fragments in lagging strand DNA synthesis.
Identifier: GO:0017108
Synonyms: 5' flap endonuclease activity
Parent terms: is a DNA endonuclease activity, producing 5'-phosphomonoesters; is a flap endonuclease activity
